# mmu-miR-6963-5p

Organism: Mus musculus
Source: DIANA-TarBase v9

Targets supported by HITS-CLIP (4):
Hspa5, Elk4, Zfp217, Clasp1
